Organism: Homo sapiens
Source: Enrichr library lncHUB lncRNA Co-Expression
Set type: genes whose expression correlates most with the named gene across public RNA-seq samples
Resource: https://amp.pharm.mssm.edu/lnchub/

Genes (100):
ZNF891, ZNF292, MOB1B, ZNF546, CCDC66, TAS2R4, PNISR, LRRC37B, ZBTB37, ZKSCAN8, BRWD1, TYW5, ZNF638, RBM25, INO80D, ZDHHC17, ZNF154, SOCS4, BPTF, TNRC6B, SPMIP2, ZNF493, ZNF559-ZNF177, RICTOR, SLC25A36,
STARD9, ZNF559, ZNF100, DNAJC27, CCDC144A, ZNF660, SMCHD1, REV3L, HELZ, DDX17, RIMKLB, TTBK2, SENP7, DDHD1, TAS2R19, RUFY2, PIKFYVE, ZNF566, TAS2R13, ZNF382, ZNF808, MPHOSPH9, SMG1, N4BP2, ZNF736,
PTAR1, RIF1, DMTF1, TAS2R14, HNRNPH1, ZNF84, CBL, PROX2, ZNF529, ZNF26, USP34, TET1, KPNA5, GPATCH2L, FAM184B, LRIG2, KANSL1, CEP152, TAS2R20, ZNF730, ZNF519, S100PBP, ZGRF1, ZNF333, SHPRH,
CCDC88A, SREK1, RAD52, VPS13C, AGO3, MINDY2, CHD9, BRWD3, CEP85L, ATF7IP, CCNT2, PAXBP1, SCAI, ZNF141, HMBOX1, NKTR, TUT4, NR2C2, BTAF1, PHIP, CARF, ZNF708, NPIPB9, UBN2, DCP2

Set: A2ML1-AS1
